transcription-dependent tethering of RNA polymerase II gene DNA at nuclear periphery
Rattus norvegicus, Gene Ontology annotations

The chromosome organization process in which the DNA sequence containing a gene transcribed by RNA polymerase II is maintained in a specific location at the nuclear periphery. In S. cerevisiae, this process involves cis-acting DNA sequences such as the TATA box and upstream activating sequence (UAS) elements, trans-acting transcriptional activators, and also the 3'-UTR of the transcript.

Identifier: GO:0000972
Parent terms: is a chromosome organization
Child terms with annotated genes: post-transcriptional tethering of RNA polymerase II gene DNA at nuclear periphery (4)
Aspect: biological process
Evidence codes: IBA biological aspect of ancestor; IEA electronic annotation; ISO sequence orthology

Genes annotated directly (4):
- Nup133 (nucleoporin 133): involved in, IBA
- Nup155 (nucleoporin 155): involved in, IBA
- Rae1 (ribonucleic acid export 1): involved in, IBA
- Ldb1 (LIM domain binding 1): involved in, IEA; ISO

Further genes annotated to more specific terms (4):
- Nup107 (nucleoporin 107)
- Nup160 (nucleoporin 160)
- Nup98 (nucleoporin 98 and 96 precursor)
- Pcid2 (PCI domain containing 2)
